Organism: Homo sapiens
Source: ChEA3 tissue library, colon
Content: genes co-expressed with the factor in samples of this tissue

Co-expressed genes (300):
USP1, DLGAP5, ECT2, ZC3H15, ABCE1, TFAM, TXLNG, IPO7, KIF11, DDX21, ZNF146, DBF4, XPO1, CSE1L, CENPF, ETF1, GTF3C3, NPM1, CKAP2, XRN2, MSH2, NUP133, RRM1, ZNF670, NUP160,
XRCC5, NUP205, PUS7, CDK1, EIF1AX, RNF6, VRK1, CCT6A, IPO5, EIF2S1, DEK, DNA2, GATC, NOC3L, RACGAP1, AURKA, MATR3, SET, NAA50, HMMR, TMPO, SSB, LRPPRC, DNM1L, SMC2,
WDR36, TOPBP1, EIF2A, SMC3, CCT2, RSL24D1, WDHD1, ASNSD1, HSPD1, UTP14A, CBX3, CAND1, DCLRE1A, TTK, RBM27, ASPM, THAP12, MTREX, MPHOSPH10, CDC25C, UBA2, CDC25A, CKAP5, PSMC6, NAA15,
TNPO1, NUSAP1, RPE, DESI2, TOMM70, ZNF367, RLIG1, TSN, GNPDA1, CCT4, POLR1B, RRN3, RSL1D1, SMC4, AHCTF1, RPL6, DDIAS, RPS7, NEMP1, CCDC138, CENPE, METAP2, WDR43, EIF3E, YEATS4,
YME1L1, RAN, ZFP1, GMPS, DENR, CFAP97, NIFK, BTF3L4P2, CAPRIN1, FASTKD2, INTS13, PPAT, HACD3, DHX9, RFC3, CDCA2, BZW2, TGS1, WDR75, NUCKS1, HAUS6, BAZ1B, RBBP8, GEMIN5, CCNA2,
SMARCAD1, SUPT16H, DNAJA2, EPRS1, SRPK1, CBFB, TOP2A, KNL1, KIF14, BUB1, EIF2S3, GNPNAT1, NUDT21, VMA21, GLS2, LARP4, MAK16, SKP2, DEPDC1B, NEDD1, NCAPG2, ZNF770, PARPBP, ERCC6L, ANLN,
PGM2, XPOT, RPL4, THNSL1, RPF2, MASTL, CLPX, TEX10, CDC7, GFM2, EXO1, NUP98, SUZ12, CLNS1A, SELENOI, MAD2L1, DDX50, TNPO3, ANAPC1, PHKA1, CENPI, DCTN4, PPA1, TRMT6, TTC27,
FBXO28, GFM1, BCLAF1, DIS3, API5, PLK4, SERBP1, ALKBH8, PPP4R2, RPS27A, VBP1, IDE, IARS1, MRPL50, KARS1, ARHGAP11A, COPS2, TYW1, XPO4, DNAJC2, EIF4B, RMP64, KDM1A, RAD51AP1, RFC1,
RP11-598P20.3, PALB2, CHEK1, RIOK2, TXNRD3, LRRC58, KIF20B, NCBP1, RYK, POLR2B, HMGB1, IARS2, PDS5A, NUP88, FYTTD1, MZT1, JADE3, ZNF138, FAM169A, EXOC5, GPR180, DARS1, ST13, ASF1A, TCFL5,
NUP58, PPP6R3, ZWILCH, NCAPD3, U2SURP, CENPA, TMX2P1, POLR1F, SLC25A17, SUV39H2, FANCB, NUP107, RLIM, CUL1, POLR2M, FANCM, SRSF1, UTP20, NAE1, CEP55, NARS2, SINHCAF, TRMT61B, ARMC1, INTS7,
CCNC, ZMYM1, RIOK1, HEATR1, SMARCA5, PRC1, ATP5MF-PTCD1, AMD1, MIOS, FBXO45, UBA6, SLBP, EIF2S2, ORC5, RRP1B, OPA1, PSMC2, BUB1B, LDHB, TARS1, PTCD3, TRUB1, KIF4A, MTIF2, PRPF4,
ZNF510, SGO2, SLF1, DTL, BLM, NUP35, PGAM5, NUDT15, CUL4A, RPUSD4, GRSF1, BMAL2, ABCB7, RPL22L1, ZBTB41, UBE3C, CCSAP, KIAA1143, GLMN, ARPP19, HBS1L, TFRC, NCAPG, RPL26, RPS17

Transcription factor: CEBPZ (CCAAT enhancer binding protein zeta)
